C1-C2 subluxation
Homo sapiens, Human Phenotype Ontology gene annotations

A partial dislocation of the atlantoaxial joints.

Identifier: HP:0003320
Parent terms: is a Cervical subluxation; is a C1-C2 vertebral abnormality

Genes with this phenotype in their diseases (7):
- ARSL (arylsulfatase L): Brachytelephalangic chondrodysplasia punctata (ORPHA:79345, occasional)
- COL2A1 (collagen type II alpha 1 chain): spondyloepimetaphyseal dysplasia, Strudwick type (OMIM:184250)
- DDR2 (discoidin domain receptor tyrosine kinase 2): spondyloepimetaphyseal dysplasia-short limb-abnormal calcification syndrome (OMIM:271665, 11/22)
- GNPTAB (N-acetylglucosamine-1-phosphate transferase subunits alpha and beta): mucolipidosis type III, alpha/beta (OMIM:252600, 1/1)
- IDUA (alpha-L-iduronidase): Hurler syndrome (OMIM:607014, 11/30)
- MADD (MAP kinase activating death domain): deeah syndrome (OMIM:619004, 1/14)
- MMP2 (matrix metallopeptidase 2): multicentric osteolysis, nodulosis, and arthropathy (OMIM:259600, 2/5)
